# determination of affect

Organism: Mus musculus
Source: Gene Ontology annotations
Aspect: biological process
Evidence codes: IEA electronic annotation; ISO sequence orthology

Any process in which an emotional response is associated with a particular sensory stimulation.

Genes annotated directly (1):
- Shank1 (SH3 and multiple ankyrin repeat domains 1): involved in, IEA; ISO

Identifier: GO:0050894
Parent terms: is a sensory processing
